NAA80 (Homo sapiens): relations recorded in MSigDB transcription factor motif sets

NAA80 has its expression controlled by GATA1; LMO2; SP1; SPI1.